Disease: Epstein-Barr virus associated gastric carcinoma
Species: Homo sapiens
Database: DisGeNET, all sources
UMLS: C4274414
Class: Neoplastic Process

Score below 0.1, mostly text-mined (20):
CDKN2A, CD47, TYMP, FLG, IL10, IRF5, JAK2, KRT1, PAX5, PIK3CA, TNF, WNT5A, ARID1A, PDLIM7, SCO2, CD274, AICDA, PDCD1LG2, SNHG8, H3P10
